# congenital adrenal hyperplasia due to 11-beta-hydroxylase deficiency

Organism: Homo sapiens
Source: GenCC gene-disease validity submissions

Genes (1):
- CYP11B1 (cytochrome P450 family 11 subfamily B member 1): definitive (autosomal recessive, Ambry Genetics); strong (autosomal recessive, Labcorp Genetics (formerly Invitae)) PMID:8506298 PMID:14656479; definitive (autosomal recessive, Myriad Women's Health); supportive (autosomal recessive, Orphanet); 1 more

Identifier: MONDO:0008729
